Organism: Candida albicans SC5314
Source: Gene Ontology annotations
Aspect: molecular function
Evidence codes: IBA biological aspect of ancestor; IEA electronic annotation; IMP mutant phenotype; ISS sequence or structural similarity

Genes annotated directly (2):
- OLE2 (Ole2p): enables, ISS PMID:15184585; IEA; IBA
- OLE1: enables, IMP PMID:39282497; IMP PMID:15184585; ISS PMID:15184585; IBA

GO term: stearoyl-CoA 9-desaturase activity
Catalysis of the reaction: 2 Fe(II)-[cytochrome b5] + 2 H+ + O2 + octadecanoyl-CoA = (9Z)-octadecenoyl-CoA + 2 Fe(III)-[cytochrome b5] + 2 H2O.
Identifier: GO:0004768
Parent terms: is a acyl-CoA desaturase activity
